LN340
Homo sapiens, Harmonizome dataset CCLE Cell Line Gene CNV Profiles

Human glioblastoma cell line. (BRENDA Tissue and Enzyme Source Ontology, BTO_0004458)

Set type: cell line
Association: gene-cell line associations by copy number variation of gene across cell lines
Measurement: copy number variation by microarray

High copy number (249):
PLCB4 RHBDD1 MIR5703 AGFG1 MFF COL4A4 SLC19A4P COL4A3 MIR5702 LOC646736 MIR4439 H3P6 SCG2 WDFY1 SERPINE2 MRPL44 AP1S3 FAM124B CUL3 IRS1 SLC25A25-AS1 PTGES2 PTGES2-DT SLC19A3 CCL20
DPM2 EEIG1 GGTA1P NYAP2 SLC25A25 NAIF1 STOM GSN DAW1 KDM3B KCNE4 KANSL1-AS1 SLC16A14 CDKAL1 SP140 KANSL1 USP40 SP110 MSL3B HJURP UGT1A1 LOC100286922 NPPC COPS7B MIR1471
PDE6D PTMA B3GNT7 ARMC9 MIR4777 SCARNA5 SCARNA6 ATG16L1 SP100 SGPP2 DNER ARL4C TRIP12 SAG DGKD SPP2 PID1 LOC151475 CAB39 HTR2B PSMD1 C2orf72 LINC00471 NUCLEOLIN NMUR1
SNORD82 SNORA75 SNORD20 GPR55 LOC151484 SPATA3-AS1 SPATA3 MIR5001 EIF4E2 SNORC FBXO36 FARSB NEU2 INPP5D NGEF ACSL3 ITM2C TEX44 DNAJB3P UGT1A3 MOGAT1 NDUFA10 LOC150935 MIR4269 TIGD1
OR6B2 OR6B3 PRR21 MIR4786 COPS9 OTOS CSMD1 UGT1A7 UGT1A6 UGT1A5 UGT1A4 UGT1A9 UGT1A10 ACKR3 UGT1A8 ECEL1 ALPI TM4SF20 MIR149 PP14571 CHRND CHRNG MTERF4 PRSS56 CCDC140
MIR2467 PPP1R7 MGC16025 TRPM8 GPC1 LOC200772 MIR4441 ANKMY1 DUSP28 RNPEPL1 CAPN10 GPR35 AQP12B DRC11 SNED1 GBX2 STK25 EFHD1 ASB1 SEPTIN2 TWIST2 FLJ43879 PAX3 ANO7 PASK
HDLBP IFT54 AGXT MAB21L4 AQP12A LAP3 ASB18 FARP2 AGAP1 LINC01107 RBM44 LRRFIP1 SH3BP4 COL6A3 MIR4440 KCNJ13 SPHKAP RAMP1 MLPH LOC643387 HES6 PER2 LOC151174 ILKAP PRLH
RAB17 COPS8 ESPNL UBE2F HDAC4 SCLY UBE2F-SCLY GIGYF2 KLHL30 LRRC37A RTP5 PDCD1 ALPG KIF1A DIS3L2 ARL17B THAP4 LOC728323 ECEL1P2 BOK UBTF SLC4A1 TMUB2 ATXN7L3 HROB
ASB16-AS1 ASB16 ARL17A AQP7P1 SLC25A39 DTYMK ATG4B ITGA2B GRN FAM171A2 GPATCH8 PTGER4P2-CDK2AP2P2 FAM27B RUNDC3A G6PC3 TMEM101 NAGS LSM12 HDAC5 CD300LG FAM215A PPY PYY MIR2117 ING5
FZD2 GJC1 HIGD1B ANKRD20A1 DBF4B NEU4 DNAAF19 GFAP C1QL1 KIF18B DCAKD ADAM11 EFTUD2 HEXIM1 HEXIM2 MPP2 CCDC43 ARL4D ETV4 DHX8 DPP6 MEIOC ACBD4 MEOX1

Low copy number (279):
C1orf185, TRAPPC6B, AFF3, ZNF248, PPIP5K1, MMP16, GRID1, TUNAR, CKMT1B, CDKN2C, FAF1, CATSPER2, RFX3, GUSBP15, PAAF1, GPR52, ABCC6, GTF2H2B, SMA4, SERF1B, SERF1A, SMN2, SMN1, AXDND1, BDKRB2,
TMEM132D, SLC22A14, MARCHF11, STRC, CACNA2D4, BDKRB1, OR4S2, OR4C6, OR4P4, MOXD1, SPATA45, ACSL1, MTPAP, INPP4B, PLXDC2, MAP3K8, LYZL2, JCAD, FAM225B, FAM238B, FAM238A, POTEM, PDSS1, HSD17B7P2, BCRP2,
LOC100129055, ZNF33A, APBB1IP, GAD2, TMEM132C, BLOC1S5-TXNDC5, OR11H12, ZNF25, DHFR2, MYO3A, GTF2H2, OR5H1, OR5AC2, OR5H14, LOC642426, OR5H15, RIOX2, NSUN3, STX19, ZNF37A, OR5H2, OR5H6, LOC647859, ABI1, YTHDC1,
ZNF33BP1, OR5K4, OR5K1, CLDND1, GPR15, OR5K2, ST3GAL6-AS1, ST3GAL6, GABRR3, LRR1, RPS29, DNAAF2, MGAT2, RPL36AL, CPOX, MTRNR2L7, LINC01599, VCPKMT, ARF6, NEMF, KLHDC2, OR5K3, OR11H2, LINC00879, IMPG2,
ARL6, KLHDC1, POLE2, CRYBG3, ARL13B, LINC01588, TMX1, LINC00640, L2HGDH, PROS1, SOS2, TNFRSF19, FERMT2, NBDY, CDC50CP, CLSTN2, OR4K1, TFG, DMAC2L, CDKL1, TMEM253, C14orf132, ABHD12B, PTGER2, PTGDR,
TXNDC16, GNPNAT1, PTPN21, SLC2A9, PNN, LINC00641, OR4M1, TBC1D23, LNP1, TOMM70, RTRAF, MAP4K5, FRMD6-AS1, TMEM45A, SPATA7, ZNF219, RNASE8, ARHGEF40, RNASE7, SLC39A2, NDRG2, TPPP2, OR5AU1, HAUS4, AJUBA,
RBM23, MIR4707, C14orf93, PRMT5, OR4K14, PYGL, OR4K15, TRIM9, ZC3H14, ERO1A, OR4K2, MIA2, NID2, SLC7A7, GPATCH2, LOC100288846, MIR5580, BMP4, APEX1, PIP4P1, OSGEP, KLHL33, PNP, RNASE10, COL8A1,
RNASE12, NIT2, ATL1, MIR548Y, OR4K17, OR4N5, OR11H4, CCNB1IP1, RPPH1, TTC5, SNORD126, RPGRIP1, TOX4, METTL3, OR11H6, SNORD8, RAB2B, TEP1, SUPT16H, SNORD9, OR11G2, OR4K5, OR10G3, SALL2, OR4K13,
OR4Q3, CDH24, PSMB5, PSMB11, CEBPE, SLC7A8, METTL17, TTC8, MMP14, DAD1, RNASE6, RNASE1, MRPL52, EDDM3B, REM2, EDDM3A, TDP1, OXA1L, GNG2, RPL10L, DCBLD2, OR6S1, FZD8, MIR4683, HOMEZ,
BCL2L2-PABPN1, PABPN1, BCL2L2, PPP1R3E, MYH7, MIR208A, SLC22A17, MIR208B, EFS, CMTM5, IL25, MYH6, NGDN, MIR3921, RNASE2, ITGB1, CNIH1, GMFB, CDKN3, CGRRF1, FSCB, RNASE9, RNASE11, SAV1, ACIN1,
CALM1, PSMC1, DDHD1, SNORD127, PSMA3, KIAA0586, DACT1, TIMM9, TOMM20L, PSMC6, STYX, HNRNPC, GJD4, FBXO33, DHRS7, NEBL-AS1, GPR135, L3HYPDH, OR11H1, LINC00520, TBPL2, SOCS4, WDHD1, MAPK1IP1L, FBXO34,
MIR4675, DLGAP5, LYZL1, PTCHD3P1
